Gene list: STEARIC ACID (18:0) LEVELS
Species: Homo sapiens
Database: Enrichr library GWAS Catalog 2025
Set type: genes mapped to variants associated with a trait
Resource: https://www.ebi.ac.uk/gwas

Genes (16):
FADS1, ALG14, CHMP4B, TLCD4, CAMTA1, GRID1, TMEM258, GPR61, MCTP2, GCNT4, RWDD3, FADS2, FEN1, CNN3, FADS3, LPGAT1
